DU4475
Homo sapiens, Harmonizome dataset CCLE Cell Line Gene CNV Profiles

disease: ductal carcinoma (Cell Line Ontology, CLO_0002842)

Set type: cell line
Association: gene-cell line associations by copy number variation of gene across cell lines
Measurement: copy number variation by microarray

High copy number (911):
MIR3661, VDAC1, PPP2CA, TCF7, C5orf15, CDKL3, SKP1, SYT15, GPRIN2, CCDC32, HNRNPA1P33, NPY4R, OR14I1, SLC44A1, OR2T27, GREM2, FAM163A, TOR1AIP2, TOR1AIP1, CEP350, NPHS2, RGSL1, TDRD5, LINC00272, GLUL,
TEDDM1, STX6, LINC01699, MR1, ZNF648, IER5, KIAA1614, SHCBP1L, TEX35, MIR4424, C1orf220, RNASEL, LAMC2, LOC284648, RGS16, RGS8, LAMC1, LINC00842, APOBEC4, NCF2, SMG7, SMG7-AS1, ARPC5, MAP3K21, CACNA1E,
DHX9, NPL, TOR3A, FAM20B, ANGPTL1, RALGPS2, MIR3121, RPS7P5, LHX4-AS1, FLJ23867, QSOX1, LHX4, XPR1, OR2T11, TSEN15, COLGALT2, DISC2, MAP10, NTPCR, SIPA1L2, NMNAT2, PGBD5, MIR4427, KCNK1, ZBTB18,
EGLN1, EXOC8, SPRTN, DESI2, ADSS2, SERTAD4-AS1, SERTAD4, SYT14, MIR3123, PTPRC, MPC2, RCSD1, RD3, LINC00467, TRAF5, RCOR3, NEK2, SLC30A1, MPZL1, LPGAT1, KCNH1, PTGS2, PLA2G4A, FH, MIR4735,
GPR161, TIPRL, SFT2D2, INTS7, LOC730102, RASAL2-AS1, RGS2, RGS13, RGS1, MIR1278, GLRX2, HSD11B1, G0S2, UTP25, MIR4260, BRINP2, TTC13, FAM89A, FSAF1, MIR1182, ARV1, LOC149373, GNPAT, ABL2, KIAA0040,
CAPN9, AGT, COG2, MAP1LC3C, TSNAX, ACBD6, STYXL2, MAEL, GPA33, ILDR2, SPMIP3, CHRM3, LINC01347, SNRPD2P2, SLC35F3, EXO1, TBX19, ANKRD36BP1, RGL1, MIR557, LOC100505918, XCL2, XCL1, ATP6V1G3, CR2,
MIR4742, CNIH3, ATP1B1, GPR52, MIR181A1, MIR181B1, NSL1, TATDN3, FLVCR1, FLVCR1-DT, DCAF6, VASH2, ANGEL2, CHML, ZNF692, ZNF672, OPN3, POGK, TADA1, MIR3124, FMO9P, RPS6KC1, LOC339529, SMYD2, PGBD2,
SH3BP5L, BATF3, NENF, SNORA16B, PACC1, GARIN4, EDEM3, LINC00538, PROX1, OR2T10, MIR3122, ATF3, CAMK1G, LAMB3, C1orf21, DRC8, DTL, SEC16B, OCLM, ODR4, PDC, RO60, UCHL5, C1orf74, TRAF3IP3,
IRF6, PLXNA2, PAPPA2, CR1, CR1L, MIR488, ADCY10, MIR1537, LBR, ZNF281, TRIM67, TPR, PRG4, MRPS14, CRB1, CACYBP, TNN, C1orf198, BRINP3, SNORA36B, MIR664A, IARS2, MIR194-1, MIR215, ERO1B,
AURKAP1, RAB3GAP2, NID1, GPR137B, LINC00582, LGALS8-AS1, CREG1, CD247, PCNX2, POU2F1, SLC19A2, CCDC181, BLZF1, TAF5L, ABCB10, URB2, LYPD8, ZBTB41, GNG4, PLD5, CATSPERE, FBXO28, CD55, DYRK3, IL24,
MAPKAPK2, IL10, IL20, IL19, TP53BP2, H3-3A, RPS10P7, RASSF5, CNIH4, WDR26, MIR320B2, SCARNA3, HNRNPU, COX20, BPNT1, SLC30A10, EPRS1, RNU5F-1, KCNT2, WDR64, KMO, RC3H1, ZP4, CENPF, LOC100130331,
SDE2, LEFTY2, HHAT, HLX, PPP2R5A, MTARC1, LINC02817, RGS21, LINC01139, DDX59, KIF14, ACBD3, MIXL1, SCYL3, METTL18, GS1-279B7.1, IVNS1ABP, DEGS1, TMEM63A, CCDC185, TLR5, SUSD4, NVL, STUM, PARP1,
CD34, MIR29B2, LOC148696, MIR29C, KIF26B, RASAL2, SRP9, CD46, ASTN1, FIRRM, LEFTY1, PYCR2, CCNQP1, LINC00862, LYST, RGS18, OR2L1P, C1orf53, LHX9, HMCN1, OR2L5, OR2AK2, DENND1B, MIR3119-2, MIR3119-1,
NTMT2, B3GALNT2, TBCE, GGPS1, CAPN8, C1orf115, HEATR1, MARK1, F5, MIR4677, ACTA1, NUP133, SPHAR, SELP, SELL, RAB4A, RNF187, MIR4666A, H2AC25, H2BC26, F13B, ASPM, LINC01142, DUSP10, FMO6P,
MIR1295B, MIR1295A, FMO3, GORAB, PADI3, MTARC2, KCTD3, DPT, LINC02897, ZNF669, YOD1, PFKFB2, C4BPA, C4BPB, FCAMR, FCMR, PIGR, C1orf116, MIR1231, MIR5191, TAF1A, HHIPL2, COP1, ZNF670, CSRP1,
ACTN2, LYPLAL1, OR2T5, LCE3B, LYPLAL1-AS1, TGFB2-AS1, LOC100130093, JMJD4, ZNF847P, TGFB2, MIR5008, WNT9A, SNAP47, LINC00626, SERPINC1, PRSS38, GJC2, GUK1, IBA57, ZNF678, WNT3A, ARF1, MIR3620, MRPL55, C1orf35,
OR2L3, GPATCH2, OR2L2, NAV1, OR2T4, OR2M1P, OR2T33, OR2T12, OR14C36, OR2M7, OR2M3, OR2M2, OR2M4, RNF2, OR2M5, PTPN14, MIR205, MIR205HG, NIBAN1, LOC255654, RRP15, LIN9, HIP1, SNORD47, SNORD77,
SNORD75, GAS5, SNORD78, SNORD79, SNORD74, GAS5-AS1, SNORD80, SNORD81, ZBTB37, SNORD44, SNORD76, TNFSF4, TNFSF18, LOC100506023, MIR3120, MIR199A2, DNM3OS, MIR214, SUCO, METTL13, GALNT2, AIDA, MIA3, BROX, FAM177B,
VN1R5, ZNF496, MIR3658, OR2C3, GCSAML-AS1, OR2W5, NLRP3, OR2G3, TMCO1, OR2B11, OR2G2, GCSAML, LEMD1-AS1, SLC60A1, MIR135B, CDK18, LEMD1, LOC284578, SCCPDH, MIR3916, B3GALT2, NR5A2, FMO2, FMO1, MGST3,
OR13G1, OR14A16, OR2W3, OR11L1, OR1C1, PHLDA3, TNNT2, LAD1, TNNI1, TRIM58, OR6F1, LOC440700, ALDH9A1, NEK7, LOC100505795, CAPN2, LGALS8, SELE, MTR, EDARADD, TFB2M, DUSP5P1, EIF2D, RHOU, TRIM17,
H3-4, TRIM11, PSEN2, PRRX1, OR2T6, MROH9, SRGAP2, GPR37L1, TIMM17A, LMOD1, ELF3, SHISA4, IPO9, UBE2T, SLC45A3, LOC284581, SLC26A9, RGS7, PM20D1, RAB29, ELK4, SLC41A1, IKBKE, NUCKS1, LINC00210,
TOP1P1, MIR4753, FMO4, MIR921, FAM78B, SPATA45, PRDX6, CENPL, SLC9C2, FASLG, PIGC, C1orf105, MYOC, VAMP4, CNST, ITPKB, PIR-FIGF, PIR, COQ8A, OR2L8, OR2T8, ZNF124, SDCCAG8, CDC42BPA, LINC01341,
OR2G6, IGFN1, TMEM9, AVPR1B, RUMY1, LRRC52, OR2T1, LMX1A, RXRG, KIFAP3, CCSAP, HSD17B7, CCDC190, ZNF695, MIR4671, KDM5B, CYB5R1, PCAT6, ADIPOR1, ADORA1, MYOG, PPFIA4, PTPN7, ARL8A, BTG2-DT,
BTG2, CHI3L1, CHIT1, ZNF670-ZNF695, PTPRVP, RNPEP, LRRN2, CTSE, KLHL20, SWT1, KLHDC8A, ARID4B, OR2T3, TMEM183A, TNR, DARS2, LOC730159, ENAH, DNAH14, NUAK2, CACNA1S, ASCL5, PKP1, LOC400794, AHCTF1,
MIR181A1HG, OR2T35, ZBED6, FMOD, OPTC, PRELP, LAX1, SNORA77, LINC00260, ATP2B4, AKT3, LOC440704, KIF21B, DDR2, RGS4, LOC148709, RABIF, MGAT4EP, OR2L13, PRRC2C, PPP1R12B, SOX13, ETNK2, REN, LINC00628,
TMEM81, CNTN2, NFASC, ANKRD45, TRMT1L, GOLT1A, KISS1, USH2A, DSTYK, RBBP5, UCK2, TMCC2, ZC3H11A, SNRPE, PYHIN1, OR6K6, OR6N1, OR6K2, OR6N2, OR6K3, OR10Z1, MDM4, PIK3C2B, PPP1R15B, LINC00303,
MNDA, SPTA1, COA6, NUF2, INAVA, GPR25, CAMSAP2, OBSCN, KLHL12, LGR6, TARBP1, LINC01354, CFHR5, OR10J3, AIM2, FCER1A, CADM3, CADM3-AS1, ACKR1, IFI16, OR6Y1, OR10X1, OR6P1, MYBPH, MIR556,
SPATA46, OR10J1, CRP, APCS, KCNK2, FCRL6, CFAP45, DUSP23, VSIG8, SLAMF8, SNHG28, RHEX, OR10K2, OR10T2, OR10R2, OR10K1, CD1B, DNM3, CD1E, DUSP12, CFHR2, MIR4654, ETV3, CYCSP52, ETV3L,
LRRC71, MIR765, ARHGEF11, UAP1, LINC01132, IRF2BP2, LINC00184, UHMK1, C1orf226, OR10J5, SH2D1B, SH2D2A, INSRR, LINC01133, TAGLN2, NTRK1, KCNJ10, PIGM, IGSF9, PEAR1, KCNJ9, IGSF8, ATP1A2, SLAMF9, ERBB3,
PEA15, DCAF8, CASQ1, SLAMF6, ESRRG, CD1C, CD1A, CD5L, LOC646268, FCRLB, MGC27345, FCRL1, OLFML2B, CRABP2, MRPL24, ISG20L2, METTL25B, HDGF, PRCC, CFAP126, NOS1AP, PEX19, NHLH1, PBX1, FCRLA,
FCRL2, GPATCH4, TTC24, NAXE, HAPLN2, CD1D, KIRREL1, FCRL5, IQGAP3, SLAMF7, FCRL4, PLEKHA6, SDHC, MPZ, TSACC, PMF1-BGLAP, BGLAP, PMF1, CCT3, PAQR6, TMEM79, SMG5, GLMP, VHLL, LY9,
KLHDC9, B4GALT3, USP21, UFC1, PFDN2, PPOX, NIT1, DEDD, ADAMTS4, SLAMF1, CD84, SUMO1P3, COPA, NCSTN, ERVV-1, VANGL2, SMYD3, MEF2D, OR2T2, LCE3C, NES, BCAN, FCRL3, ERVV-2, SEMA4A,
SLC25A44, SPATA17, MIR9-1, MIR9-1HG, FCER1G, TOMM40L, NR1I3, MIR5187, APOA2, NDUFS2, RHBG, AXDND1, EPHX1, ITLN1, ARHGAP30, USF1, NECTIN4, TSTD1, F11R, ITLN2, CD244, KPNA6, CD48, POU5F1P4, SCARNA4,
SNORA80E, SOAT1, KHDC4, RGS5, RAB25, LAMTOR2, MEX3A, PCP4L1, RIT1, SYT11, TMEM39B, MIR555, RXFP4, SSR2, UBQLN4, KHDRBS1, LMNA, MSTO1, RUSC1-AS1, RUSC1, ARHGEF2, CLK2, ENTREP3, SCAMP3, HCN3,
PKLR, FDPS, GON4L, CFHR4, RBM34, ASH1L-AS1, PTP4A2, EFNA4, MIR92B, MUC1, MTX1, THBS3, DCST1, LOC100505666, ADAM15, EFNA3, HSPA6, ASH1L, PMVK, SHC1, PYGO2, PBXIP1, LENEP, MIR4258, CKS1B,
FLAD1, KRTCAP2, TRIM46, ATF6, ZBTB7B, DCST2, EFNA1, DPM3, SLC50A1, ATP1A4, FCGR2A, DISC1, SHLD2P3, KCNN3, TSNAX-DISC1, CHRNB2, ADAR, SPRR1A, SPRR4, LCE5A, CRCT1, LCE3E, LCE3D, LCE6A, SMCP,
SPRR2G, SPRR2C, SPRR2F, SPRR3, LORICRIN, LELP1, PRR9, SPRR2D, SPRR1B, SPRR2B, SPRR2A

Low copy number (908):
TRIM51HP, RIOK3, CFAP251, CYSLTR2, LINC00462, MAPKBP1, DCAF13, SH3BGRL, MIR626, FYN, LINC01091, RB1-DT, OLIG1, PREX2, SLC25A32, ZNF850, ZNF790, LDB3, BMPR1A, OR4X1, OR4C3, OR4X2, OR4S1, OR4B1, OR4A47,
BRWD3, HMGN5, MGA, OLIG2, RNF152, PAXBP1-AS1, GOT2, EPCIP, SYNJ1, CFAP298, SLC38A7, SLC5A8, OR4C45, VIPAS39, AHSA1, CTHRC1, SETD6, NDRG4, SNORA46, SNORA50A, MIR4636, MIR4458, ITGB6, LOC644189, ZNF260,
ZNF382, ZNF529, ZNF790-AS1, ZNF567, MIR744, ZNF18, EGLN3, OR4A5, KHDRBS2, CPA6, GINS3, SOD1, SCAF4, LOC284009, EPCIP-AS1, MIS18A, TCP10L, PAXBP1, LINC00159, EVA1C, URB1-DT, SNORA80A, PRSS54, ISM2, OR5AK4P,
OR5AK2, CPNE6, NRL, EMC9, FITM1, DCAF11, PSME2, PSME1, PCK2, CBLN3, NFATC4, RIPK3, ZNF575, ETHE1, PHLDB3, LYPD3, IRGQ, PINLYP, BAALC, RBMS1, ZNF566, LOC728752, ZNF345, TMEM65, SIM1,
FER1L6-AS1, SLC12A3, HERPUD1, OR5D16, TRIM51, OR5D18, OR10AG1, OR5L2, OR7E5P, OR5F1, OR5AS1, TRIM51G, OR8H3, OR8J3, OR8K5, OR8I2, OR8H2, CEP128, ARL2BP, KATNB1, DOK4, POLR2C, COQ9, CCDC102A, PSME3IP1,
ADGRG5, ADGRG1, CCL22, CIAPIN1, CCL17, RSPRY1, SLC35D4, ZXDA, ZNF319, MMP15, USB1, RNF139, NDUFB9, TYW2, TATDN1, CSNK2A2, CFAP20, CFAP263, RASD2, APOL6, MRAP, URB1, OR9G4, FZD6, OR9G1,
OR9G9, OR5AR1, OR5AP2, OR5M1, LTB4R2, LTB4R, CIDEB, ADCY4, LRRC55, APLNR, COPS5, TCF24, CSPP1, CARMIL3, RNF31, CHMP4A, IPO4, TSSK4, MDP1, NEDD8, TINF2, IRF9, GMPR2, REC8, NEDD8-MDP1,
TM9SF1, SDR39U1, KHNYN, NYNRIN, VAC14-AS1, SYT13, TP53I11, APOOP5, ZNF461, OR4A16, OR4A15, ZNF829, SLC35C1, CRY2, POU3F2, STAT1, CCNC, PRDM13, OR5W2, OR5I1, OR5D13, OR5D14, OR5L1, LINC02716, LOC100507384,
OR5J2, DPY19L2, OR4C16, DRC7, ADGRG3, CX3CL1, RCBTB2, CPNE2, OR4C15, MN1, CTSG, GZMH, GZMB, CMA1, NLRC5, ATG5, KMT2A, MIR4458HG, MIR5586, NEU2, PRG3, PRG2, OR5T3, OR5T2, OR5M11,
OR5M10, NOP9, LTV1, HPS4, SRRD, TFIP11, ASPHD2, LRRN1, SSRP1, CNOT12, P2RX3, PPP1R42, SLC43A1, TIMM10, RABGGTA, TGM1, PRG1, TEX101, POPDC3, LIN28B-AS1, CNOT1, LOC221122, PLA2R1, TMEM161B-DT, ZNF568,
COQ3, PNISR, FBXL4, MCHR2-AS1, MCHR2, NDUFAF4, TSTD3P, MIR4307, NBPF22P, TRIM48, OR8K1, OR5T1, OR5M3, OR5M8, OR5M9, OR8K3, OR8H1, OR8U1, OR8U3, OR8J1, SPMIP8, DNAJA2, NETO2, MTRES1, KCNJ6,
CDH8, MIR2113, LINC01551, FOXG1, HUNK, APOL5, MB, ZC2HC1B, MIR548J, EIF4E2, MIR5001, CHRND, CHRNG, TIGD1, SNORC, SCARNA5, SCARNA6, SAG, DHRS1, MT3, MT4, BBS2, MT1L, MT1M, MT1E,
MT2A, MT1A, MT1JP, MT1DP, MT1B, MT1F, MT1IP, MT1X, MT1G, MT1H, SLC43A3, CRYBA4, GLYATL1, CRYBB1, PRDM1, BTBD18, SELENOH, MED19, SMTNL1, RTN4RL2, TMX2, SERPING1, ZDHHC5, MIR130A, YPEL4,
CLP1, XRCC1, POPDC1-AS1, VAC14, CCNH, COX7C, SNORD138, ARFGEF1, LIN28B, GLYATL2, GLYAT, HACE1, MIR9-2, MIR9-2HG, MAP2K4, ZFP82, USP45, MIR4643, MMS22L, MANEA, USP40, CHST1, LPAR6, ORC6, VPS35,
MYLK3, HDIP1, PHKB, CTNND1, CNGB1, QRSL1, CRYBG1, GIGYF2, KCNJ13, MIR3660, ATG16L1, CETN3, EFHD1, MIR3935, AMFR, NUDT21, OGFOD1, GNAO1-AS1, GNAO1, LOC283856, UBE2L6, SLCO4C1, CD177, MIR4280, PRDM11,
LINC00645, ST8SIA4, TMEM161B, GJA10, MIR583, LINC01554, GPR150, RFESD, SPATA9, SRSF12, PNRC1, PM20D2, ARSK, RHOBTB3, GLRX, ERAP1, LIX1, GABRR1, RIOK2, CASP8AP2, LNPEP, SKIC3, LOC100133050, LYRM2, MDN1,
RGMB-AS1, RGMB, LOC100289230, FAXC, N4BP1, CAPNS2, FHL5, UFL1, CETP, PHACTR2, SLC37A2, CNTF, DGKD, ZFP91, ZFP91-CNTF, UGT1A8, UGT1A6, UGT1A10, UGT1A4, UGT1A3, UGT1A9, UGT1A7, UGT1A5, VENTXP1, GPT2,
CHD1, TMX2-CTNND1, LOC642366, ISL1, RTN4IP1, MIR2277, NR2F1, RRAGD, BEND3, POLR3G, MBLAC2, CHST6, NGEF, MEF2C, EMBP1, NUP93, SLCO6A1, LOC100507577, SIAH1, ABCC11, MIR548W, GIN1, PPIP5K2, MACIR, PAM,
LINC01023, RASA1, JRKL-AS1, PCSK1, ERAP2, MIR4464, UBE2J1, FAM174A, TSPAN18, RNGTT, OR6Q1, OR9I1, OR10W1, OR10Q1, OR9Q2, OR1S1, OR1S2, LPCAT2, SLC6A2, GPR63, SNCAIP-AS3, SNCAIP, OR5B17, OR5B2, OR5B12,
OR5B3, OR5B21, LPXN, PLLP, AMD1, CBLN1, GTF3C6, RPF2, DDO, C16orf78, SLC22A16, SLC60A2, TRAF3IP2-AS1, TRAF3IP2, LOX, LOC100505841, SRFBP1, ANKRD26P1, GPR6, SEC63, PDSS2, LYSMD3, ARRDC3-AS1, ARRDC3, LOC100289673,
MIAT, GRK3, DAZ2, NUDT12, RUNX1-IT1, FAM81B, EPHA7, SHCBP1, CAST, ASCC3, MAP3K7, PELO, ABCC12, RFPL4B, LOC283194, FAM229B, TUBE1, CCN6, IRX6, HTR1E, OR8U8, CEP120, SNX2, SLC35A1, RARS2,
FUT9, AKIRIN2, SPACA1, LINC01590, SNORA13, EPB41L4A-AS1, TSLP, STARD4, RNA5SP411, ITFG1, LOC729506, EPB41L4A-AS2, GSTM2P1, SLC16A10, ZNF474, CGA, GJB7, REV3L, FTMT, NR2F1-AS1, CDK19, CDC40, FAM170A, PARP8, ZBTB24,
SMPD2, CD164, PPIL6, MICAL1, NREP-AS1, ANKRD6, NR2E1, OSTM1, TPST2, INPP5D, TMED7-TICAM2, ATG12, TMED7, TICAM2, CDO1, LINC00992, ARL14EPL, CEP57L1, SESN1, SEZ6L, CCDC112, PGGT1B, TRIM36, CNR1, LONP2,
POPDC1, FEM1C, LINC02167, PRDM6, SNORA14B, TOMM20, OR9Q1, ITGA2, CES1P2, LAMA4, ORC3, SLC25A46, PPIC, CLRN2, MED28, LAP3, FST, NDUFS4, HSPB3, SNX18, SMIM8, LOC100422737, KIFC3, TSG1, CCDC162P,
POU5F2, NREP, RNF138P1, SNX3, ESM1, GZMA, GZMK, DHX29, MCIDAS, MIR449B, MIR449A, GPX8, MIR449C, CCNO, CES5A, LINC00222, SEMA6A, AP3S1, MTREX, PRSS56, LVRN, LRFN2, ARMC2, LOC100130700, UBE2MP1,
DCAF16, NOVA1, LOC283914, CSNK1G3, TMEM232, MMP2, CFAP206, CAMK4, QDPR, WDR36, DISP1, FER1L6, LOC146481, MIR5687, CENPN, CMC2, NME7, PLPP1, CDC20B, GAN, IL31RA, DDX4, ACTBL2, MIR581, ANKRD55,
CHMP1B, METTL24, YTHDC2, TSSK1B, ZNF292, NCAPG, FXYD6, DCP2, ATMIN, DTWD2, FIG4, AK9, CRNDE, IRX5, IRX3, BACE1, BACE1-AS, CEP164, PRR16, IL6ST, RNF214, GCSH, FAM184B, HSD17B4, SNX24,
BCO1, GPBP1, MIER3, SETD9, MAN2A1, MPPE1, FXYD2, FXYD6-FXYD2, FOXO3, MIR3680-1, MIR3680-2, AKTIP, MIR3136, LOC643802, CYLD, PSG1, RAI14, C6orf163, KLHL32, SLF1, RAB9BP1, AFG1L, KCNN2, UBA3, MAP3K1,
PCSK7, TAGLN, LOC100652768, ARL6IP5, SEMA5A, PSG11, C16orf46, MYO18B, GNAL, SYT6, RPGRIP1L, TMF1, ZNF608, MTSS1, FER, APOA4, NOD2, SNX20, PSG6, PSG7, FAM135B, CNEP1R1, ADCY7, HEATR3, BRD7,
SALL1, CHD6, BACH2, WASF1, ADGRV1, SLC38A9, SIDT2, PSG2, LMOD3, TIAM1, SIK3-IT1, APOC3, APOA5, ZPR1, TOX3, LINC00919, LOC646762, LOC643923, ALKBH8, LOC100132078, SLN, C11orf87, EPB41L4A, STARD4-AS1, SLC35F2,
RB1, ITGA1, APOA1, BUD13, MIR4491, TENT4B, CASC16, LINC02911, ACAT1, ELMOD1, POGLUT3, GABRR2, FDX1, RDX, EMB, PAFAH1B2, ARHGAP20, COLCA1, POU2AF2, PREP, POU2AF3, ARL15, LAYN, MIR34B, MIR34C,
HOATZ, CES1, EFNA5, POU2AF1, RPP38-DT, RPP38, PPIAP30, ACBD7, OLAH, DCLRE1C, MEIG1, CUL5, ATM, NPAT, DDX10, ZC3H12C, ARB2A, DMXL1, TEX12, PIH1D2, NKAPD1, IL18, LCORL, TRDN, PJA2,
EOGT, ELL2, FDXACB1, CRYAB, DLAT, C11orf52, DIXDC1, HSPB2, HSPB2-C11orf52, SEMA6D, MINDY3, RBL2, NMT2, SOBP, PSG5, BTG4, C11orf65, LINC01310, ALG9, PPP2R1B, NKD1, LDB2, BCO2, SDHD, TIMM8B,
PLET1, ZNF423, PTS, FBXL17, CFAP68, APC, MCTP1, FAM171A1, RAB39A, EXPH5, CHD9, LINC00900, SIK2, SIK3, SCML4, MIR125B2, MIR99A, MIRLET7C, RIMS2, RUNX1, KCTD4, NUFIP1, SMIM2-IT1, ANKK1, REEP5,
LINC00330, TSC22D1-AS1, NCAM1-AS1, TMPRSS5, GTF2F2, FRMD4B, GPALPP1, COMMD10, MIR4301, NRAD1, SNORA31, TPT1, CLDN25, SLC25A30, COG3, FTO, TTC12, OLFM4, CADM1, TPT1-AS1, SERP2, TSC22D1, NXPE2, LINC00670, COL22A1,
MSANTD4, HYDIN, CCND2, LACC1, HTR3A, ZW10, USP28, AASDHPPT, RBMY1A3P, CASP12, CASP4, MYOCD, TMPRSS15, HTR3B, REXO2, SRP19, CARD16, SIAH3, CBY2, TNFAIP8, KBTBD3, CARD17P, CARD18, PRSS58, NNMT,
RBMY3AP, DDI1, ITGA8, UCHL3, COMMD6, NXPE4, LOC100631378, CASP1
